Organism: Xenopus tropicalis
Source: Alliance of Genome Resources disease annotations
Evidence codes: IEA electronic annotation

Associated genes (6):
- actg1 (actin gamma 1): implicated via orthology, IEA based on Act88F (Dme)
- mtm1 (myotubularin 1): implicated via orthology, IEA based on MTM1 (Hsa)
- col6a2 (collagen, type VI, alpha 2): implicated via orthology, IEA based on COL6A2 (Hsa)
- myf6 (myogenic factor 6): implicated via orthology, IEA based on MYF6 (Hsa)
- actb (actin, beta): implicated via orthology, IEA based on Act88F (Dme)
- ankrd1 (ankyrin repeat domain 1 (cardiac muscle)): implicated via orthology, IEA based on ANKRD1 (Hsa)

Further genes annotated to more specific terms (48):
- mtmr14 (myotubularin related protein 14)
- hspb6 (heat shock protein family B (small) member 6)
- gfer (growth factor, augmenter of liver regeneration)
- LOC101731584 (myotubularin-related protein 2)
- speg (striated muscle enriched protein kinase)
- map3k20 (mitogen-activated protein kinase kinase kinase 20)
- pdlim5 (PDZ and LIM domain 5)
- flnc (filamin C)
- svil (supervillin)
- mtmr1 (myotubularin related protein 1)
- hspb8 (heat shock protein family B (small) member 8)
- pyroxd1 (pyridine nucleotide-disulphide oxidoreductase domain 1)
- XXX
- pln (phospholamban)
- mtmr3 (myotubularin related protein 3)
- LOC101730218 (kyphoscoliosis peptidase)
- bin2 (bridging integrator 2)
- cryaa (crystallin alpha A)
- bag3 (BAG cochaperone 3)
- mtmr2 (myotubularin related protein 2)
- mx1 (MX dynamin-like GTPase 1)
- dnm1l (dynamin 1-like)
- ccdc78 (coiled-coil domain containing 78)
- klhl31 (kelch like family member 31)
- dnm2 (dynamin 2)
- mtmr9 (myotubularin related protein 9)
- flnb (filamin B)
- flna (filamin A)
- unc45b (unc-45 myosin chaperone B)
- bin1 (bridging integrator 1)
- mtmr6 (myotubularin related protein 6)
- LOC101730654 (kyphoscoliosis peptidase)
- ttn (titin)
- myl2 (myosin light chain 2)
- des (desmin, gene 1)
- ldb3 (LIM domain binding 3)
- cryab (crystallin alpha B)
- hspb2 (heat shock protein family B (small) member 2)
- ryr1 (ryanodine receptor 1 (skeletal))
- mtmr4 (myotubularin related protein 4)
- mtmr7 (myotubularin related protein 7)
- XB5960519 (uncharacterized XB5960519)
- cav3.2 (caveolin 3, gene 2)
- hspb1 (heat shock protein family B (small) member 1)
- cav3 (caveolin 3, gene 1)
- myot (myotilin)
- mtmr8 (myotubularin related protein 8)
- amph (amphiphysin)

Disease: congenital structural myopathy
A myopathy that is characterized by hypotonia, muscle weakness, and delayed development of motor skills.
Identifier: DOID:422
Synonyms: congenital fiber type disproportion myopathy; congenital non progressive myopathies; congenital non-progressive myopathy; congenital structural myopathies
Parent terms: is a physical disorder; is a congenital myopathy; is a Developmental Disease
Child terms with annotated genes: myofibrillar myopathy (22); congenital myopathy 1B (1); distal myopathy Tateyama type (2); autosomal recessive centronuclear myopathy (6); centronuclear myopathy 2 (3); centronuclear myopathy 1 (4); centronuclear myopathy 4 (1); centronuclear myopathy X-linked (11); centronuclear myopathy (24)
